Organism: Saccharomyces cerevisiae S288C
Source: Gene Ontology annotations
Aspect: molecular function
Evidence codes: IBA biological aspect of ancestor; IDA direct assay; IEA electronic annotation; IMP mutant phenotype

Genes annotated directly (3):
- SPB1 (27S pre-rRNA (guanosine2922-2'-O)-methyltransferase): enables, IEA
- YMR265C (uncharacterized protein): enables, IBA
- NOP1: enables, IDA PMID:12215523; IMP PMID:12215523; IBA

Further genes annotated to more specific terms (13):
BMT5, RCM1, TRM112, MRM1, BMT2, EMG1, DIM1, BUD23, BMT6, NOP2, NCL1, MRM2, RRP8

GO term: rRNA methyltransferase activity
Catalysis of the transfer of a methyl group from S-adenosyl-L-methionine to a nucleoside residue in an rRNA molecule. The methyl group can be transfered to the nucleobase or to the ribose group of the nucleoside.
Identifier: GO:0008649
Parent terms: is a RNA methyltransferase activity; is a S-adenosylmethionine-dependent methyltransferase activity; is a catalytic activity, acting on a rRNA
Child terms with annotated genes: rRNA (adenine) methyltransferase activity (3); rRNA (cytosine) methyltransferase activity (3); rRNA (guanine) methyltransferase activity (4); rRNA (uridine) methyltransferase activity (4); rRNA (pseudouridine) methyltransferase activity (1)
